epoxide hydrolase activity
Xenopus laevis, Gene Ontology annotations

Catalysis of the reaction: an epoxide + H2O = an ethanediol.

Identifier: GO:0004301
Parent terms: is a ether hydrolase activity
Child terms with annotated genes: cis-stilbene-oxide hydrolase activity (1)
Aspect: molecular function
Evidence codes: IDA direct assay; IEA electronic annotation

Genes annotated directly (3):
- ephx2.L (epoxide hydrolase 2, cytoplasmic L homeolog): enables, IDA (occurs in peroxisome; has input EET; has output DHET) PMID:24681163; IDA (has output DHET) PMID:24681163; IEA
- ephx3.S (epoxide hydrolase 3 S homeolog): enables, IEA
- ephx4.S (epoxide hydrolase 4 S homeolog): enables, IEA

Further genes annotated to more specific terms (1):
- ephx1.L (epoxide hydrolase 1, microsomal (xenobiotic) L homeolog)
